Compounds and their targets, Probes & Drugs
Organism: Homo sapiens
Each line gives the genes, then the name.

HDA106 (biochemical pActivity 4.66); HD1B (biochemical pActivity 4.41) -> MC1568
HDA106 (biochemical pActivity 6.85) -> PD186952
HDA106 (biochemical pActivity 8.15) -> PD004247
HDAC1 (biochemical pActivity 5.24; cellular pActivity 5.58); HDAC3 (cellular pActivity 5.44); HDAC2 (cellular pActivity 5.16) -> N-(2-aminophenyl)nicotinamide
HDAC1 (biochemical pActivity 5.26); HDAC2 (biochemical pActivity 4.9); HDAC3 (biochemical pActivity 4.84) -> DEPUDECIN
HDAC1 (biochemical pActivity 5.32); HDAC2 (biochemical pActivity 6.42) -> Compound 2f
HDAC1 (biochemical pActivity 5.34) -> Psoralenoside
HDAC1 (biochemical pActivity 5.56); HDAC2 (biochemical pActivity 6.36) -> compound 3f
HDAC1 (biochemical pActivity 5.5; cellular pActivity 4.64); HDAC6 (cellular pActivity 5.77) -> PD004796
HDAC1 (biochemical pActivity 5.6) -> PD187396
HDAC1 (biochemical pActivity 5.66); JAK2 (biochemical pActivity 9.0) -> PD134710
HDAC1 (biochemical pActivity 5.68); JAK2 (biochemical pActivity 8.7) -> PD134709
HDAC1 (biochemical pActivity 5.74); HDAC6 (inhibitor; biochemical pActivity 7.59) -> PMID20947351C16
HDAC1 (biochemical pActivity 5.82) -> SB-429201
HDAC1 (biochemical pActivity 5.82) -> N-hydroxy-6-oxo-6-phenylhexanamide
HDAC1 (biochemical pActivity 5.83; cellular pActivity 5.83); HDAC6 (biochemical pActivity 5.83; cellular pActivity 7.82) -> PD216255
HDAC1 (biochemical pActivity 5.85; cellular pActivity 5.85); HDAC6 (biochemical pActivity 5.85; cellular pActivity 7.89) -> PD216256
HDAC1 (biochemical pActivity 5.88; cellular pActivity 5.88); HDAC6 (biochemical pActivity 5.88; cellular pActivity 7.87) -> PD216254
HDAC1 (biochemical pActivity 6.01); HDAC8 (biochemical pActivity 7.46) -> PD081430
HDAC1 (biochemical pActivity 6.05) -> PD187425
HDAC1 (biochemical pActivity 6.05); MDM2 (biochemical pActivity 7.22) -> PD134278
HDAC1 (biochemical pActivity 6.05; cellular pActivity 5.3); HDAC4 (cellular pActivity 5.3) -> HDAC6-IN-75
HDAC1 (biochemical pActivity 6.15) -> PD182352
HDAC1 (biochemical pActivity 6.19; cellular pActivity 6.19); HDAC6 (biochemical pActivity 6.19; cellular pActivity 7.71) -> HDAC6 degrader-3
HDAC1 (biochemical pActivity 6.34; cellular pActivity 5.75); HDAC6 (biochemical pActivity 7.22) -> PD081151
HDAC1 (biochemical pActivity 6.35) -> PD187427
HDAC1 (biochemical pActivity 6.39) -> Snail/HDAC-IN-1
HDAC1 (biochemical pActivity 6.46); HDAC6 (biochemical pActivity 8.17); JAK2 (biochemical pActivity 6.96) -> PD134153
HDAC1 (biochemical pActivity 6.58) -> LW 479
HDAC1 (biochemical pActivity 6.6); JAK2 (biochemical pActivity 8.7) -> PD134707
HDAC1 (biochemical pActivity 6.65); HDAC6 (biochemical pActivity 8.75) -> PMID29671355-Compound-38b
HDAC1 (biochemical pActivity 6.66; cellular pActivity 6.35); HDAC3 (biochemical pActivity 6.85; cellular pActivity 6.52); HDAC2 (biochemical pActivity 6.44; cellular pActivity 5.91) -> JPS014
HDAC1 (biochemical pActivity 6.68); HDAC6 (biochemical pActivity 8.18); HDAC8 (biochemical pActivity 6.15) -> PD134155
HDAC1 (biochemical pActivity 6.68); KDM1A (biochemical pActivity 6.48); RCOR1 (cellular pActivity 6.48) -> Corin
HDAC1 (biochemical pActivity 6.68; cellular pActivity 6.68); HDAC6 (biochemical pActivity 7.68; cellular pActivity 7.68) -> PD216250
HDAC1 (biochemical pActivity 6.73; cellular pActivity 6.73); HDAC6 (biochemical pActivity 7.82; cellular pActivity 7.82) -> PD216251
HDAC1 (biochemical pActivity 6.81; cellular pActivity 6.81); HDAC6 (biochemical pActivity 7.92; cellular pActivity 7.92) -> PD216249
HDAC1 (biochemical pActivity 6.82) -> PD187436
HDAC1 (biochemical pActivity 6.84; cellular pActivity 5.57); HDAC8 (biochemical pActivity 6.57) -> PD183034
HDAC1 (biochemical pActivity 7.01; cellular pActivity 5.08); HDAC8 (biochemical pActivity 6.39) -> PD183215
